steroid binding
Homo sapiens, miEAA, miRPathDB GO Molecular function mature

microRNAs (3):
hsa-miR-135a-5p, hsa-miR-3160-5p, hsa-miR-449b-3p
